Organism: Drosophila melanogaster
Source: FlyBase metabolic pathways

Members (7):
- Gmppa (GDP-mannose pyrophosphorylase A)
- Gmppb (GDP-mannose pyrophosphorylase B)
- Hex-A (Hexokinase A)
- Hex-C (Hexokinase C)
- Mpi (Mannose phosphate isomerase)
- Pgi (Phosphoglucose isomerase)
- Pmm2 (Phosphomannomutase type 2)

Pathway: Gdp-mannose biosynthesis from glucose (MANGPG)
Identifier: FBgg0002055
Parent terms: subgroup of Nucleotide-sugar biosynthesis (NTSUB)
